acyl-CoA delta5-desaturase activity (GO:0062076)
Mus musculus, miEAA, GO Annotations indirect mature

microRNAs (2):
- mmu-miR-181a-5p
- mmu-miR-7b-5p
